Organism: Rattus norvegicus
Source: SMPDB, Enrichment Map gene sets
Note: members projected from human orthologs

Genes (8):
Calm2 Dlg4 Grin1 Grin2a Nos1 Ppp3ca Prkacb Prkca

Pathway: Nitric Oxide Signaling Pathway
Identifier: SMP0108236
